platelet-derived growth factor receptor-alpha signaling pathway
Rattus norvegicus, Gene Ontology annotations

The series of molecular signals initiated a ligand binding to an alpha-type platelet-derived growth factor receptor (PDGFalpha) on the surface of a target cell, and ending with the regulation of a downstream cellular process, e.g. transcription.

Identifier: GO:0035790
Synonyms: alphaPDGF receptor signaling pathway; PDGF receptor-alpha signaling pathway; platelet-derived growth factor receptor-alpha signalling pathway
Parent terms: is a platelet-derived growth factor receptor signaling pathway
Aspect: biological process
Evidence codes: ISO sequence orthology

Genes annotated directly (1):
- Pdgfra (platelet derived growth factor receptor alpha): involved in, ISO
